Organism: Homo sapiens
Source: DisGeNET, all sources
Class: Disease or Syndrome

Score below 0.1, mostly text-mined (13):
- CCND1 (cyclin D1)
- CCND2 (cyclin D2)
- CDX2 (caudal type homeobox 2)
- EGFR (epidermal growth factor receptor)
- CXCL1 (C-X-C motif chemokine ligand 1)
- IL6 (interleukin 6)
- IL10 (interleukin 10)
- TERT (telomerase reverse transcriptase)
- TNF (tumor necrosis factor)
- TP53 (tumor protein p53)
- MIR204 (microRNA 204)
- UCA1 (urothelial cancer associated 1)
- LOC110806263

Disease: Cystitis glandularis
UMLS: C0268837
